TBC1D9B
Homo sapiens, miEAA, miRTarBase mature

microRNAs (8):
hsa-let-7d-5p, hsa-miR-191-3p, hsa-miR-193b-3p, hsa-miR-30e-3p, hsa-miR-769-3p, hsa-miR-877-3p, hsa-miR-92a-3p, hsa-miR-940
